HB40 binding targets (part 2 of 3)
Arabidopsis thaliana, Plant Cistrome DAP-seq (O'Malley et al. 2016)

Family: HB
Product: homeobox protein 40
GEO sample: GSM1925329
Assay: DAP-seq on PCR-amplified, unmethylated leaf genomic DNA
Peaks: 24877
Target rule: peak summit from 1,000 bp upstream to 200 bp downstream of the gene start

Genes with a peak near their start, continued:
AT3G01260, AT3G01300, AT3G01310, AT3G01323, AT3G01324, AT3G01329, AT3G01513, AT3G01560, AT3G01620, AT3G01630, AT3G01690, AT3G01705, AT3G01720, AT3G01730, AT3G01740, AT3G01750, AT3G01810, AT3G01850, AT3G01860, AT3G01880, AT3G01890, AT3G01930, AT3G02010, AT3G02030, AT3G02160,
AT3G02220, AT3G02242, AT3G02250, AT3G02555, AT3G02670, AT3G02740, AT3G02910, AT3G02960, AT3G03000, AT3G03160, AT3G03230, AT3G03270, AT3G03272, AT3G03280, AT3G03440, AT3G03550, AT3G03700, AT3G03730, AT3G03776, AT3G03828, AT3G03870, AT3G03880, AT3G03930, AT3G03940, AT3G04130,
AT3G04140, AT3G04150, AT3G04170, AT3G04330, AT3G04390, AT3G04470, AT3G04525, AT3G04560, AT3G04732, AT3G04850, AT3G04854, AT3G04900, AT3G04903, AT3G04920, AT3G04930, AT3G05000, AT3G05050, AT3G05110, AT3G05155, AT3G05170, AT3G05220, AT3G05280, AT3G05410, AT3G05525, AT3G05685,
AT3G05725, AT3G05741, AT3G05746, AT3G05770, AT3G05830, AT3G05858, AT3G05860, AT3G05905, AT3G05910, AT3G05920, AT3G05936, AT3G05950, AT3G05990, AT3G06000, AT3G06130, AT3G06142, AT3G06145, AT3G06180, AT3G06210, AT3G06330, AT3G06480, AT3G06570, AT3G06590, AT3G06620, AT3G06670,
AT3G06760, AT3G06840, AT3G06868, AT3G06990, AT3G07000, AT3G07010, AT3G07195, AT3G07270, AT3G07310, AT3G07320, AT3G07460, AT3G07600, AT3G07620, AT3G07660, AT3G07670, AT3G07730, AT3G07940, AT3G07950, AT3G08030, AT3G08490, AT3G08530, AT3G08670, AT3G08840, AT3G09020, AT3G09160,
AT3G09320, AT3G09735, AT3G09950, AT3G09960, AT3G09975, AT3G10030, AT3G10035, AT3G10040, AT3G10090, AT3G10180, AT3G10190, AT3G10195, AT3G10200, AT3G10260, AT3G10310, AT3G10320, AT3G10330, AT3G10470, AT3G10510, AT3G10815, AT3G10820, AT3G10880, AT3G10900, AT3G10980, AT3G11110,
AT3G11210, AT3G11530, AT3G11560, AT3G11590, AT3G11680, AT3G11690, AT3G11773, AT3G11780, AT3G11800, AT3G11920, AT3G11930, AT3G12180, AT3G12320, AT3G12390, AT3G12440, AT3G12502, AT3G12510, AT3G12590, AT3G12650, AT3G12710, AT3G12760, AT3G12830, AT3G12835, AT3G12910, AT3G12930,
AT3G12965, AT3G13000, AT3G13040, AT3G13225, AT3G13227, AT3G13275, AT3G13277, AT3G13310, AT3G13335, AT3G13340, AT3G13370, AT3G13440, AT3G13480, AT3G13510, AT3G13560, AT3G13650, AT3G13670, AT3G13672, AT3G13686, AT3G13740, AT3G13760, AT3G13800, AT3G13830, AT3G13840, AT3G13900,
AT3G13990, AT3G14067, AT3G14205, AT3G14250, AT3G14260, AT3G14280, AT3G14395, AT3G14460, AT3G14520, AT3G14540, AT3G14560, AT3G14830, AT3G14840, AT3G14855, AT3G14880, AT3G14920, AT3G15110, AT3G15111, AT3G15115, AT3G15200, AT3G15220, AT3G15240, AT3G15300, AT3G15350, AT3G15351,
AT3G15356, AT3G15358, AT3G15470, AT3G15480, AT3G15490, AT3G15518, AT3G15530, AT3G15536, AT3G15605, AT3G15610, AT3G15630, AT3G15640, AT3G15650, AT3G15690, AT3G15700, AT3G15720, AT3G15740, AT3G15750, AT3G15760, AT3G15770, AT3G15780, AT3G15810, AT3G15860, AT3G15870, AT3G15940,
AT3G15960, AT3G15980, AT3G16060, AT3G16117, AT3G16120, AT3G16180, AT3G16432, AT3G16560, AT3G16650, AT3G16660, AT3G16670, AT3G16700, AT3G16780, AT3G16800, AT3G16840, AT3G16930, AT3G16940, AT3G17020, AT3G17060, AT3G17070, AT3G17080, AT3G17160, AT3G17230, AT3G17340, AT3G17350,
AT3G17430, AT3G17490, AT3G17500, AT3G17550, AT3G17560, AT3G17740, AT3G17750, AT3G17800, AT3G17850, AT3G17998, AT3G18050, AT3G18060, AT3G18230, AT3G18280, AT3G18410, AT3G18460, AT3G18640, AT3G18670, AT3G18680, AT3G18773, AT3G18840, AT3G18930, AT3G18952, AT3G19010, AT3G19030,
AT3G19035, AT3G19055, AT3G19274, AT3G19320, AT3G19340, AT3G19360, AT3G19370, AT3G19400, AT3G19430, AT3G19480, AT3G19680, AT3G19850, AT3G19895, AT3G19920, AT3G19940, AT3G20030, AT3G20150, AT3G20260, AT3G20270, AT3G20350, AT3G20590, AT3G20610, AT3G20650, AT3G20655, AT3G20800,
AT3G20820, AT3G20885, AT3G20890, AT3G20920, AT3G20930, AT3G21080, AT3G21170, AT3G21338, AT3G21340, AT3G21351, AT3G21465, AT3G21540, AT3G21600, AT3G21610, AT3G21620, AT3G21690, AT3G21710, AT3G21945, AT3G21950, AT3G21960, AT3G21990, AT3G22072, AT3G22104, AT3G22142, AT3G22150,
AT3G22260, AT3G22270, AT3G22415, AT3G22421, AT3G22436, AT3G22540, AT3G22600, AT3G22620, AT3G22690, AT3G22730, AT3G22750, AT3G22800, AT3G22810, AT3G22845, AT3G22968, AT3G22970, AT3G23090, AT3G23145, AT3G23160, AT3G23171, AT3G23175, AT3G23180, AT3G23190, AT3G23200, AT3G23255,
AT3G23270, AT3G23310, AT3G23550, AT3G23570, AT3G23633, AT3G23690, AT3G23750, AT3G23840, AT3G23850, AT3G23880, AT3G23910, AT3G23930, AT3G23940, AT3G24040, AT3G24060, AT3G24120, AT3G24180, AT3G24216, AT3G24420, AT3G24450, AT3G24460, AT3G24465, AT3G24480, AT3G24490, AT3G24513,
AT3G24517, AT3G24530, AT3G24535, AT3G24780, AT3G24830, AT3G25030, AT3G25060, AT3G25080, AT3G25120, AT3G25130, AT3G25210, AT3G25270, AT3G25280, AT3G25290, AT3G25400, AT3G25590, AT3G25600, AT3G25610, AT3G25640, AT3G25680, AT3G25700, AT3G25715, AT3G25716, AT3G25750, AT3G25805,
AT3G25810, AT3G25840, AT3G25990, AT3G26050, AT3G26100, AT3G26235, AT3G26240, AT3G26340, AT3G26445, AT3G26450, AT3G26460, AT3G26480, AT3G26550, AT3G26561, AT3G26590, AT3G26610, AT3G26612, AT3G26800, AT3G26860, AT3G26880, AT3G26935, AT3G26950, AT3G27050, AT3G27090, AT3G27100,
AT3G27180, AT3G27210, AT3G27270, AT3G27360, AT3G27390, AT3G27473, AT3G27480, AT3G27510, AT3G27520, AT3G27610, AT3G27680, AT3G27825, AT3G27910, AT3G27950, AT3G28040, AT3G28270, AT3G28440, AT3G28460, AT3G28520, AT3G28540, AT3G28570, AT3G28590, AT3G28600, AT3G28610, AT3G28640,
AT3G28660, AT3G28680, AT3G28690, AT3G28715, AT3G28780, AT3G28790, AT3G28820, AT3G28850, AT3G28925, AT3G28940, AT3G28990, AT3G29034, AT3G29036, AT3G29050, AT3G29070, AT3G29180, AT3G29190, AT3G29195, AT3G29260, AT3G29340, AT3G29375, AT3G29410, AT3G29570, AT3G29630, AT3G29636,
AT3G29720, AT3G29740, AT3G29785, AT3G29970, AT3G30160, AT3G30200, AT3G30300, AT3G30320, AT3G30345, AT3G30380, AT3G30460, AT3G30540, AT3G30580, AT3G30705, AT3G30778, AT3G30840, AT3G30841, AT3G31430, AT3G32050, AT3G32052, AT3G32150, AT3G32904, AT3G32980, AT3G41761, AT3G42140,
AT3G42148, AT3G42150, AT3G42160, AT3G42180, AT3G42560, AT3G42860, AT3G42870, AT3G43110, AT3G43120, AT3G43180, AT3G43400, AT3G43402, AT3G43490, AT3G43520, AT3G43590, AT3G43660, AT3G43670, AT3G43890, AT3G43930, AT3G43940, AT3G43950, AT3G43960, AT3G44070, AT3G44090, AT3G44091,
AT3G44140, AT3G44170, AT3G44190, AT3G44280, AT3G44370, AT3G44510, AT3G44590, AT3G44610, AT3G44630, AT3G44704, AT3G44718, AT3G44780, AT3G44783, AT3G44870, AT3G44935, AT3G44940, AT3G44980, AT3G45070, AT3G45080, AT3G45093, AT3G45110, AT3G45160, AT3G45190, AT3G45243, AT3G45245,
AT3G45248, AT3G45252, AT3G45330, AT3G45470, AT3G45480, AT3G45540, AT3G45577, AT3G45630, AT3G45638, AT3G45660, AT3G45680, AT3G45690, AT3G45700, AT3G45710, AT3G45770, AT3G45840, AT3G45850, AT3G45935, AT3G45950, AT3G45955, AT3G46086, AT3G46110, AT3G46190, AT3G46270, AT3G46280,
AT3G46310, AT3G46340, AT3G46360, AT3G46370, AT3G46470, AT3G46500, AT3G46540, AT3G46600, AT3G46666, AT3G46690, AT3G46700, AT3G46720, AT3G46770, AT3G46840, AT3G46850, AT3G46880, AT3G46890, AT3G46901, AT3G46904, AT3G46990, AT3G47110, AT3G47370, AT3G47380, AT3G47400, AT3G47530,
AT3G47543, AT3G47550, AT3G47670, AT3G47920, AT3G47980, AT3G48180, AT3G48344, AT3G48346, AT3G48380, AT3G48400, AT3G48450, AT3G48540, AT3G48570, AT3G48600, AT3G48660, AT3G48760, AT3G48940, AT3G48950, AT3G48970, AT3G48980, AT3G49040, AT3G49160, AT3G49190, AT3G49210, AT3G49220,
AT3G49230, AT3G49305, AT3G49320, AT3G49330, AT3G49350, AT3G49460, AT3G49520, AT3G49610, AT3G49744, AT3G49810, AT3G49830, AT3G49930, AT3G49970, AT3G50020, AT3G50120, AT3G50123, AT3G50140, AT3G50150, AT3G50160, AT3G50230, AT3G50280, AT3G50290, AT3G50300, AT3G50337, AT3G50505,
AT3G50560, AT3G50610, AT3G50640, AT3G50665, AT3G50674, AT3G50690, AT3G50695, AT3G50780, AT3G50800, AT3G50810, AT3G50840, AT3G51010, AT3G51050, AT3G51057, AT3G51070, AT3G51140, AT3G51150, AT3G51171, AT3G51200, AT3G51290, AT3G51330, AT3G51350, AT3G51360, AT3G51400, AT3G51500,
AT3G51620, AT3G51636, AT3G51640, AT3G51642, AT3G51650, AT3G51660, AT3G51700, AT3G51710, AT3G51720, AT3G51930, AT3G51940, AT3G51950, AT3G52030, AT3G52100, AT3G52105, AT3G52260, AT3G52320, AT3G52345, AT3G52350, AT3G52470, AT3G52480, AT3G52500, AT3G52520, AT3G52530, AT3G52550,
AT3G52565, AT3G52570, AT3G52680, AT3G52730, AT3G52742, AT3G52760, AT3G52790, AT3G52800, AT3G52920, AT3G53010, AT3G53080, AT3G53100, AT3G53190, AT3G53360, AT3G53400, AT3G53402, AT3G53600, AT3G53830, AT3G53860, AT3G53870, AT3G53890, AT3G53910, AT3G53930, AT3G53940, AT3G53950,
AT3G54000, AT3G54070, AT3G54130, AT3G54190, AT3G54200, AT3G54270, AT3G54400, AT3G54440, AT3G54550, AT3G54570, AT3G54730, AT3G54740, AT3G54760, AT3G54780, AT3G54790, AT3G54800, AT3G54804, AT3G54925, AT3G54930, AT3G55140, AT3G55230, AT3G55290, AT3G55420, AT3G55520, AT3G55566,
AT3G55573, AT3G55580, AT3G55590, AT3G55672, AT3G55677, AT3G55700, AT3G55720, AT3G55920, AT3G56060, AT3G56200, AT3G56220, AT3G56260, AT3G56270, AT3G56300, AT3G56370, AT3G56390, AT3G56408, AT3G56410, AT3G56480, AT3G56590, AT3G56600, AT3G56740, AT3G56810, AT3G56891, AT3G56900,
AT3G56930, AT3G57030, AT3G57070, AT3G57072, AT3G57120, AT3G57200, AT3G57220, AT3G57280, AT3G57320, AT3G57380, AT3G57420, AT3G57460, AT3G57480, AT3G57540, AT3G57630, AT3G57680, AT3G57850, AT3G57950, AT3G58000, AT3G58030, AT3G58060, AT3G58090, AT3G58130, AT3G58320, AT3G58510,
AT3G58720, AT3G58730, AT3G58960, AT3G59020, AT3G59070, AT3G59110, AT3G59130, AT3G59170, AT3G59210, AT3G59240, AT3G59320, AT3G59330, AT3G59370, AT3G59415, AT3G59440, AT3G59490, AT3G59540, AT3G59570, AT3G59650, AT3G59680, AT3G59710, AT3G59730, AT3G59750, AT3G59765, AT3G59800,
AT3G59830, AT3G59850, AT3G59890, AT3G59910, AT3G59923, AT3G59940, AT3G60070, AT3G60075, AT3G60080, AT3G60200, AT3G60260, AT3G60320, AT3G60470, AT3G60480, AT3G60490, AT3G60540, AT3G60560, AT3G60590, AT3G60647, AT3G60670, AT3G60680, AT3G60690, AT3G60710, AT3G60800, AT3G60805,
AT3G60810, AT3G61160, AT3G61200, AT3G61240, AT3G61270, AT3G61290, AT3G61300, AT3G61500, AT3G61545, AT3G61550, AT3G61610, AT3G61678, AT3G61690, AT3G61700, AT3G61790, AT3G61820, AT3G61825, AT3G61826, AT3G61827, AT3G61898, AT3G61920, AT3G61930, AT3G61962, AT3G62000, AT3G62040,
AT3G62110, AT3G62120, AT3G62140, AT3G62190, AT3G62200, AT3G62220, AT3G62270, AT3G62310, AT3G62336, AT3G62400, AT3G62499, AT3G62540, AT3G62550, AT3G62570, AT3G62620, AT3G62820, AT3G62940, AT3G62950, AT3G62960, AT3G62970, AT3G62988, AT3G62990, AT3G63090, AT3G63210, AT3G63233,
AT3G63460, AT4G00005, AT4G00160, AT4G00200, AT4G00305, AT4G00315, AT4G00390, AT4G00420, AT4G00525, AT4G00560, AT4G00670, AT4G00700, AT4G00780, AT4G00810, AT4G00872, AT4G00880, AT4G00905, AT4G00910, AT4G00960, AT4G01090, AT4G01130, AT4G01140, AT4G01150, AT4G01170, AT4G01260,
AT4G01330, AT4G01335, AT4G01350, AT4G01400, AT4G01410, AT4G01455, AT4G01610, AT4G01650, AT4G01703, AT4G01730, AT4G01735, AT4G01740, AT4G01890, AT4G01910, AT4G01915, AT4G01920, AT4G01925, AT4G01960, AT4G01985, AT4G02100, AT4G02110, AT4G02170, AT4G02325, AT4G02340, AT4G02410,
AT4G02420, AT4G02480, AT4G02540, AT4G02550, AT4G02580, AT4G02610, AT4G02660, AT4G02690, AT4G02715, AT4G02740, AT4G02750, AT4G02820, AT4G02830, AT4G02840, AT4G02900, AT4G02910, AT4G02920, AT4G03040, AT4G03200, AT4G03285, AT4G03290, AT4G03292, AT4G03540, AT4G03635, AT4G03728,
AT4G03740, AT4G04077, AT4G04090, AT4G04200, AT4G04340, AT4G04360, AT4G04580, AT4G04630, AT4G04730, AT4G04745, AT4G04750, AT4G04925, AT4G04953, AT4G04990, AT4G05160, AT4G05170, AT4G05250, AT4G05400, AT4G05490, AT4G05497, AT4G05523, AT4G05630, AT4G05632, AT4G06676, AT4G06688,
AT4G07515, AT4G07786, AT4G08025, AT4G08028, AT4G08039, AT4G08250, AT4G08263, AT4G08267, AT4G08530, AT4G08540, AT4G08630, AT4G08640, AT4G08670, AT4G08691, AT4G08800, AT4G08850, AT4G08867, AT4G08869, AT4G08876, AT4G08910, AT4G08960, AT4G09060, AT4G09070, AT4G09090, AT4G09100,
AT4G09120, AT4G09160, AT4G09170, AT4G09190, AT4G09500, AT4G09560, AT4G09620, AT4G09630, AT4G09690, AT4G09731, AT4G09760, AT4G09810, AT4G09860, AT4G09890, AT4G09930, AT4G10110, AT4G10112, AT4G10150, AT4G10160, AT4G10210, AT4G10220, AT4G10320, AT4G10330, AT4G10390, AT4G10470,
AT4G10480, AT4G10520, AT4G10530, AT4G10630, AT4G10695, AT4G10720, AT4G10860, AT4G10870, AT4G10895, AT4G10910, AT4G10970, AT4G11000, AT4G11190, AT4G11211, AT4G11270, AT4G11290, AT4G11310, AT4G11355, AT4G11393, AT4G11430, AT4G11550, AT4G11610, AT4G11630, AT4G11745, AT4G11750,
AT4G11810, AT4G11845, AT4G11876, AT4G11910, AT4G11950, AT4G11970, AT4G11990, AT4G12050, AT4G12210, AT4G12410, AT4G12432, AT4G12490, AT4G12580, AT4G12670, AT4G12950, AT4G13110, AT4G13170, AT4G13190, AT4G13220, AT4G13400, AT4G13495, AT4G13540, AT4G13600, AT4G13690, AT4G13780,
AT4G13840, AT4G13965, AT4G13968, AT4G13992, AT4G14000, AT4G14020, AT4G14050, AT4G14060, AT4G14104, AT4G14105, AT4G14260, AT4G14270, AT4G14380, AT4G14490, AT4G14500, AT4G14548, AT4G14650, AT4G14720, AT4G14740, AT4G14746, AT4G14819, AT4G14900, AT4G14920, AT4G14930, AT4G14980,
AT4G14990, AT4G15030, AT4G15053, AT4G15056, AT4G15060, AT4G15061, AT4G15460, AT4G15470, AT4G15520, AT4G15545, AT4G15610, AT4G15700, AT4G15720, AT4G15750, AT4G15953, AT4G15960, AT4G15970, AT4G15975, AT4G15980, AT4G15990, AT4G16024, AT4G16030, AT4G16040, AT4G16045, AT4G16060,
AT4G16070, AT4G16150, AT4G16155, AT4G16180, AT4G16190, AT4G16200, AT4G16220, AT4G16270, AT4G16360, AT4G16380, AT4G16430, AT4G16442, AT4G16450, AT4G16470, AT4G16560, AT4G16610, AT4G16630, AT4G16670, AT4G16745, AT4G16765, AT4G16810, AT4G16835, AT4G16930, AT4G16970, AT4G16980,
AT4G17020, AT4G17070, AT4G17080, AT4G17210, AT4G17215, AT4G17260, AT4G17280, AT4G17430, AT4G17440, AT4G17453, AT4G17505, AT4G17580, AT4G17585, AT4G17610, AT4G17612, AT4G17670, AT4G17680, AT4G17718, AT4G17765, AT4G17790, AT4G17800, AT4G17850, AT4G17860, AT4G17900, AT4G17960,
AT4G17975, AT4G17998, AT4G18000, AT4G18030, AT4G18180, AT4G18205, AT4G18260, AT4G18280, AT4G18282, AT4G18372, AT4G18375, AT4G18380, AT4G18395, AT4G18440, AT4G18500, AT4G18520, AT4G18540, AT4G18570, AT4G18630, AT4G18670, AT4G18690, AT4G18823, AT4G18840, AT4G18850, AT4G18870,
AT4G18900, AT4G18975, AT4G19110, AT4G19112, AT4G19220, AT4G19410, AT4G19450, AT4G19460, AT4G19500, AT4G19520, AT4G19530, AT4G19670, AT4G19720, AT4G19750, AT4G19760, AT4G19820, AT4G19860, AT4G19925, AT4G19930, AT4G19940, AT4G20000, AT4G20080, AT4G20150, AT4G20160, AT4G20200,
AT4G20250, AT4G20390, AT4G20460, AT4G20470, AT4G20790, AT4G20820, AT4G20860, AT4G20880, AT4G20930, AT4G21213, AT4G21215, AT4G21216, AT4G21260, AT4G21445, AT4G21500, AT4G21570, AT4G21580, AT4G21630, AT4G21640, AT4G21650, AT4G21745, AT4G21895, AT4G21902, AT4G21920, AT4G21926,
AT4G21930, AT4G21970, AT4G22050, AT4G22120, AT4G22160, AT4G22165, AT4G22170, AT4G22212, AT4G22214, AT4G22230, AT4G22233, AT4G22290, AT4G22460, AT4G22485, AT4G22513, AT4G22560, AT4G22610, AT4G22630, AT4G22650, AT4G22730, AT4G22750, AT4G22760, AT4G22785, AT4G22800, AT4G22810,
AT4G22870, AT4G22900, AT4G22940, AT4G22980, AT4G23000, AT4G23040, AT4G23050, AT4G23090, AT4G23340, AT4G23350, AT4G23370, AT4G23390, AT4G23420, AT4G23432, AT4G23515, AT4G23530, AT4G23540, AT4G23580, AT4G23590, AT4G23670, AT4G23730, AT4G23740, AT4G23760, AT4G23770, AT4G23870,
AT4G23895, AT4G23970, AT4G24015, AT4G24050, AT4G24060, AT4G24100, AT4G24140, AT4G24275, AT4G24290, AT4G24565, AT4G24644, AT4G24760, AT4G24790, AT4G24805, AT4G24910, AT4G24930, AT4G25020, AT4G25040, AT4G25070, AT4G25160, AT4G25170, AT4G25250, AT4G25260, AT4G25400, AT4G25585,
AT4G25600, AT4G25610, AT4G25620, AT4G25690, AT4G25692, AT4G25740, AT4G25770, AT4G25780, AT4G25845, AT4G25920, AT4G25940, AT4G26060, AT4G26120, AT4G26210, AT4G26255, AT4G26288, AT4G26350, AT4G26380, AT4G26385, AT4G26390, AT4G26470, AT4G26483, AT4G26485, AT4G26630, AT4G26650,
AT4G26660, AT4G26810, AT4G26990, AT4G27100, AT4G27190, AT4G27290, AT4G27300, AT4G27380, AT4G27450, AT4G27480, AT4G27595, AT4G27652, AT4G27654, AT4G27660, AT4G27740, AT4G27840, AT4G27850, AT4G27870, AT4G28030, AT4G28080, AT4G28085, AT4G28160, AT4G28230, AT4G28240, AT4G28300,
AT4G28330, AT4G28340, AT4G28350, AT4G28362, AT4G28397, AT4G28440, AT4G28450, AT4G28460, AT4G28650, AT4G28690, AT4G28703, AT4G28740, AT4G28840, AT4G28920, AT4G28930, AT4G28940, AT4G29200, AT4G29270, AT4G29310, AT4G29520, AT4G29580, AT4G29620, AT4G29630, AT4G29640, AT4G29650,
AT4G29654, AT4G29690, AT4G29700, AT4G29710, AT4G29770, AT4G29890, AT4G29930, AT4G29950, AT4G29960, AT4G30020, AT4G30150, AT4G30170, AT4G30230, AT4G30250, AT4G30260, AT4G30320, AT4G30350, AT4G30370, AT4G30380, AT4G30410, AT4G30450, AT4G30662, AT4G30670, AT4G30740, AT4G30770,
AT4G30800, AT4G30910, AT4G30990, AT4G31020, AT4G31060, AT4G31130, AT4G31320, AT4G31340, AT4G31470, AT4G31480, AT4G31510, AT4G31630, AT4G31640, AT4G31650, AT4G31680, AT4G31740, AT4G31790, AT4G31810, AT4G31875, AT4G31930, AT4G32000, AT4G32020, AT4G32030, AT4G32080, AT4G32090,
AT4G32100, AT4G32240, AT4G32285, AT4G32290, AT4G32295, AT4G32370, AT4G32375, AT4G32378, AT4G32380, AT4G32390, AT4G32610, AT4G32620, AT4G32750, AT4G32760, AT4G32765, AT4G32785, AT4G32924, AT4G32930, AT4G32950, AT4G32970, AT4G33070, AT4G33120, AT4G33150, AT4G33160, AT4G33280,
AT4G33550, AT4G33670, AT4G33720, AT4G33730, AT4G33740, AT4G33800, AT4G33830, AT4G33870, AT4G33905, AT4G33985, AT4G34320, AT4G34332, AT4G34380, AT4G34412, AT4G34415, AT4G34419, AT4G34420, AT4G34480, AT4G34555, AT4G34588, AT4G34600, AT4G34690, AT4G34695, AT4G34800, AT4G34810,
AT4G34910, AT4G35070, AT4G35080, AT4G35130, AT4G35220, AT4G35240, AT4G35270, AT4G35380, AT4G35410, AT4G35510, AT4G35660, AT4G35670, AT4G35690, AT4G35710, AT4G35785, AT4G35820, AT4G35837, AT4G35840, AT4G35850, AT4G35905, AT4G35985, AT4G35987, AT4G36105, AT4G36170, AT4G36268,
AT4G36370, AT4G36530, AT4G36550, AT4G36580, AT4G36590, AT4G36600, AT4G36700, AT4G36750, AT4G36790, AT4G36850, AT4G36945, AT4G36980, AT4G36988, AT4G37080, AT4G37100, AT4G37225, AT4G37235, AT4G37250, AT4G37280, AT4G37432, AT4G37445, AT4G37480, AT4G37510, AT4G37690, AT4G37700,
AT4G37820, AT4G37860, AT4G37950, AT4G38030, AT4G38040, AT4G38050, AT4G38052, AT4G38140, AT4G38500, AT4G38540, AT4G38545, AT4G38550, AT4G38660, AT4G38690, AT4G38860, AT4G38900, AT4G39020, AT4G39040, AT4G39130, AT4G39140, AT4G39170, AT4G39270, AT4G39361, AT4G39404, AT4G39420,
AT4G39580, AT4G39600, AT4G39700, AT4G39720, AT4G39745, AT4G39760, AT4G39795, AT4G39840, AT4G39900, AT4G40011, AT4G40050, AT4G40080, AT5G01070, AT5G01075, AT5G01090, AT5G01210, AT5G01215, AT5G01225, AT5G01230, AT5G01250, AT5G01280, AT5G01290, AT5G01300, AT5G01320, AT5G01365,
AT5G01660, AT5G01710, AT5G01712, AT5G01720, AT5G01750, AT5G01760, AT5G01780, AT5G01800, AT5G01880, AT5G01881, AT5G01990, AT5G02000, AT5G02080, AT5G02090, AT5G02140, AT5G02170, AT5G02180, AT5G02230, AT5G02240, AT5G02330, AT5G02340, AT5G02350, AT5G02360, AT5G02370, AT5G02420,
AT5G02430, AT5G02480, AT5G02530, AT5G02550, AT5G02590, AT5G02615, AT5G02760, AT5G02860, AT5G02890, AT5G02930, AT5G03010, AT5G03090, AT5G03130, AT5G03310, AT5G03345, AT5G03435, AT5G03500, AT5G03510, AT5G03550, AT5G03700, AT5G03820, AT5G03830, AT5G03870, AT5G03930, AT5G03980,
AT5G03995, AT5G04020, AT5G04160, AT5G04170, AT5G04250, AT5G04350, AT5G04386, AT5G04440, AT5G04460, AT5G04480, AT5G04520, AT5G04680, AT5G04750, AT5G04760, AT5G04830, AT5G04840, AT5G04853, AT5G04860, AT5G04960, AT5G04970, AT5G05050, AT5G05060, AT5G05070, AT5G05230, AT5G05280,
AT5G05282, AT5G05300, AT5G05310, AT5G05360, AT5G05400, AT5G05450, AT5G05570, AT5G05598, AT5G05600, AT5G05650, AT5G05657, AT5G05710, AT5G05820, AT5G05830, AT5G05890, AT5G06050, AT5G06060, AT5G06125, AT5G06165, AT5G06280, AT5G06330, AT5G06370, AT5G06380, AT5G06490, AT5G06520,
AT5G06630, AT5G06660, AT5G06670, AT5G06700, AT5G06730, AT5G06770, AT5G06800, AT5G06830, AT5G06890, AT5G06970, AT5G06980, AT5G07020, AT5G07030, AT5G07152, AT5G07225, AT5G07230, AT5G07322, AT5G07400, AT5G07410, AT5G07420, AT5G07430, AT5G07570, AT5G07571, AT5G07580, AT5G07590,
AT5G07675, AT5G07710, AT5G07770, AT5G07800, AT5G07820, AT5G07860, AT5G07870, AT5G07910, AT5G07940, AT5G07980, AT5G08110, AT5G08220, AT5G08240, AT5G08315, AT5G08320, AT5G08391, AT5G08440, AT5G08505, AT5G08510, AT5G08520, AT5G08570, AT5G08690, AT5G08695, AT5G09210, AT5G09225,
AT5G09460, AT5G09461, AT5G09462, AT5G09463, AT5G09490, AT5G09580, AT5G09620, AT5G09720, AT5G09780, AT5G09850, AT5G09880, AT5G09960, AT5G09975, AT5G09976, AT5G10020, AT5G10190, AT5G10210, AT5G10350, AT5G10370, AT5G10420, AT5G10540, AT5G10560, AT5G10570, AT5G10620, AT5G10625,
AT5G10650, AT5G10750, AT5G10770, AT5G10780, AT5G10800, AT5G10890, AT5G10946, AT5G10960, AT5G10990, AT5G11000, AT5G11010, AT5G11080, AT5G11225, AT5G11310, AT5G11416, AT5G11420, AT5G11475, AT5G11610, AT5G11660, AT5G11680, AT5G11830, AT5G11910, AT5G11940, AT5G12000, AT5G12050,
AT5G12060, AT5G12150, AT5G12220, AT5G12323, AT5G12350, AT5G12880, AT5G12900, AT5G12910, AT5G12940, AT5G13070, AT5G13090, AT5G13140, AT5G13200, AT5G13400, AT5G13500, AT5G13660, AT5G13825, AT5G13830, AT5G13917, AT5G14035, AT5G14080, AT5G14105, AT5G14110, AT5G14120, AT5G14230,
AT5G14290, AT5G14350, AT5G14360, AT5G14430, AT5G14460, AT5G14480, AT5G14510, AT5G14680, AT5G14710, AT5G14720, AT5G14770, AT5G14940, AT5G15120, AT5G15180, AT5G15200, AT5G15240, AT5G15260, AT5G15265, AT5G15270, AT5G15320, AT5G15360, AT5G15480, AT5G15570, AT5G15670, AT5G15750,
AT5G15780, AT5G15802, AT5G15815, AT5G15820, AT5G16090, AT5G16110, AT5G16120, AT5G16160, AT5G16200, AT5G16220, AT5G16340, AT5G16520, AT5G16590, AT5G16640, AT5G16720, AT5G16730, AT5G16870, AT5G16890, AT5G16920, AT5G16930, AT5G17010, AT5G17040, AT5G17080, AT5G17130, AT5G17200,
AT5G17210, AT5G17350, AT5G17360, AT5G17440, AT5G17460, AT5G17500, AT5G17540, AT5G17600, AT5G17630, AT5G17700, AT5G17720, AT5G17730, AT5G17740, AT5G17795, AT5G17820, AT5G17960, AT5G18085, AT5G18090, AT5G18130, AT5G18140, AT5G18150, AT5G18160, AT5G18260, AT5G18310, AT5G18362,
AT5G18400, AT5G18403, AT5G18404, AT5G18510, AT5G18550, AT5G18610, AT5G18650, AT5G18710, AT5G18980, AT5G18990, AT5G19050, AT5G19170, AT5G19172, AT5G19270, AT5G19420, AT5G19430, AT5G19473, AT5G19490, AT5G19500, AT5G19580, AT5G19590, AT5G19729, AT5G19740, AT5G19875, AT5G20030,
AT5G20110, AT5G20225, AT5G20440, AT5G20447, AT5G20550, AT5G20560, AT5G20580, AT5G20640, AT5G20660, AT5G20670, AT5G20700, AT5G20736, AT5G20740, AT5G20810, AT5G20820, AT5G20840, AT5G20860, AT5G20870, AT5G20885, AT5G20970, AT5G21070, AT5G21100, AT5G21105, AT5G21950, AT5G21970,
AT5G22070, AT5G22270, AT5G22315, AT5G22355, AT5G22390, AT5G22430, AT5G22460, AT5G22530, AT5G22560, AT5G22608, AT5G22810, AT5G22875, AT5G22890, AT5G22930, AT5G22960, AT5G22990, AT5G23430, AT5G23460, AT5G23490, AT5G23510, AT5G23520, AT5G23550, AT5G23680, AT5G23690, AT5G23700,
AT5G23750, AT5G23820, AT5G23840, AT5G23900, AT5G23903, AT5G23930, AT5G24000, AT5G24010, AT5G24070, AT5G24155, AT5G24206, AT5G24260, AT5G24313, AT5G24318, AT5G24355, AT5G24390, AT5G24500, AT5G24600, AT5G24650, AT5G24760, AT5G24810, AT5G24820, AT5G24880, AT5G24890, AT5G25000,
AT5G25010, AT5G25170, AT5G25265, AT5G25280, AT5G25310, AT5G25360, AT5G25420, AT5G25430, AT5G25450, AT5G25530, AT5G25590, AT5G25757, AT5G25930, AT5G25940, AT5G25970, AT5G26010, AT5G26100, AT5G26146, AT5G26190, AT5G26290, AT5G26300, AT5G26622, AT5G26670, AT5G26692, AT5G26730,
AT5G26890, AT5G26970, AT5G27220, AT5G27238, AT5G27280, AT5G27330, AT5G27340, AT5G27370, AT5G27430, AT5G27440, AT5G27606, AT5G27690, AT5G27850, AT5G27930, AT5G27945, AT5G28000, AT5G28050, AT5G28052, AT5G28190, AT5G28262, AT5G28300, AT5G28442, AT5G28470, AT5G28620, AT5G28642,
AT5G28720, AT5G28740, AT5G28910, AT5G28920, AT5G32440, AT5G32470, AT5G32613, AT5G33370, AT5G34869, AT5G35180, AT5G35200, AT5G35370, AT5G35375, AT5G35460, AT5G35540, AT5G35560, AT5G35570, AT5G35603, AT5G35610, AT5G35680, AT5G35730, AT5G35732, AT5G35926, AT5G35940, AT5G35945,
AT5G35970, AT5G36002, AT5G36130, AT5G36200, AT5G36210, AT5G36230, AT5G37380, AT5G37440, AT5G37473, AT5G37474, AT5G37478, AT5G37550, AT5G37650, AT5G37730, AT5G37740, AT5G37790, AT5G37980, AT5G38020, AT5G38050, AT5G38060, AT5G38100, AT5G38170, AT5G38195, AT5G38200, AT5G38310,
AT5G38344, AT5G38440, AT5G38500, AT5G38690, AT5G38895, AT5G38920, AT5G38950, AT5G38960, AT5G38980, AT5G39000, AT5G39010, AT5G39024, AT5G39030, AT5G39090, AT5G39220, AT5G39230, AT5G39330, AT5G39365, AT5G39370, AT5G39390, AT5G39450, AT5G39470, AT5G39480, AT5G39630, AT5G39850,
AT5G39960, AT5G39970, AT5G39980, AT5G39990, AT5G40020, AT5G40030, AT5G40080, AT5G40270, AT5G40310, AT5G40460, AT5G40570, AT5G40590, AT5G40595, AT5G40630, AT5G40720, AT5G40800, AT5G40810, AT5G40900, AT5G40945, AT5G41100, AT5G41180, AT5G41270, AT5G41280, AT5G41350, AT5G41380,
AT5G41390, AT5G41400, AT5G41401, AT5G41450, AT5G41460, AT5G41470, AT5G41500, AT5G41614, AT5G41774, AT5G41780, AT5G41970, AT5G41992, AT5G42150, AT5G42170, AT5G42210, AT5G42220, AT5G42232, AT5G42320, AT5G42350, AT5G42370, AT5G42410, AT5G42420, AT5G42440, AT5G42500, AT5G42504,
AT5G42530, AT5G42591, AT5G42660, AT5G42690, AT5G42840, AT5G42905, AT5G42910, AT5G43030, AT5G43040, AT5G43150, AT5G43180, AT5G43420, AT5G43520, AT5G43540, AT5G43670, AT5G43680, AT5G43695, AT5G43740, AT5G43790, AT5G43830, AT5G43870, AT5G43910, AT5G43920, AT5G43930, AT5G43960,
AT5G44000, AT5G44020, AT5G44060, AT5G44065, AT5G44080, AT5G44250, AT5G44350, AT5G44360, AT5G44375, AT5G44390, AT5G44410, AT5G44440, AT5G44562, AT5G44572, AT5G44578, AT5G44590, AT5G44660, AT5G44705, AT5G44710, AT5G44820, AT5G44830, AT5G44840, AT5G44860, AT5G44894, AT5G44900,
AT5G44910, AT5G44980, AT5G44990, AT5G45020, AT5G45095, AT5G45120, AT5G45170, AT5G45275, AT5G45310, AT5G45350, AT5G45470, AT5G45475, AT5G45530, AT5G45540, AT5G45580, AT5G45630, AT5G45640, AT5G45650, AT5G45670, AT5G45730, AT5G45780, AT5G45790, AT5G45840, AT5G45910, AT5G45920
